# bone

Organism: Homo sapiens
Source: TISSUES (Jensen lab), knowledge channel; confidence from 1 to 5
Aspect: BrendaTissueOBO

The hard form of connective tissue that constitutes the majority of the skeleton of most vertebrates; it consists of an organic component (the cells and matrix) and an inorganic, or mineral, component; the matrix contains a framework of collagenous fibers and is impregnated with the mineral component, chiefly calcium phosphate (85 per cent) and calcium carbonate (10 per cent), which imparts the quality of rigidity to bone.

Genes annotated directly: confidence 4, UniProtKB-RC (70):
IFI44L, ITGA7, FAM3C, RELA, COL5A2, XRCC5, STK4, CLK1, MSX2, RAB3IL1, TM4SF19, BGN, NAA15, PPWD1, RPL15, SACK1G, PLEKHM2, NALCN, RRAS2, RPS13, EVA1B, MAP3K8, ITGA11, AEBP1, RUNX2,
PHOSPHO2, TBC1D22B, NUDT1, GSC, OMD, QTMAN, NLRX1, TAF3, UBE2K, COL1A1, ICE2, BMP6, TRIB2, DLX5, PHEX, YARS1, SPP2, TRMT5, HAUS7, BMP5, COL2A1, SUMO2, CCL28, ATAD1, PANX1,
CUEDC2, CCNL2, CTSK, TPM3, ERH, RPL34, RPS5, PREPL, MEPE, SNRPG, RBBP6, SF1, DBN1, LRP5, ATP2B1, XRCC6, NID2, ASB7, MAP7D1, NDUFAF4

Identifier: BTO:0000140
Parent terms: is a connective tissue; part of skeletal system
Child terms with annotated genes: osteoclast (1); periosteum (15); sternum (1); osteoblast (13); cancellous bone (4); osteocyte (1)
